Compounds and their targets, DGIdb
Organism: Homo sapiens
Each line gives the genes, then the name.

TRPV1 (TTD) -> PMID25666693-Compound-89
TRPV1 (TTD) -> PMID25666693-Compound-101
TRPV1 (TTD) -> PMID25666693-Compound-11
TRPV1 (TTD) -> PMID25666693-Compound-111
TRPV1 (TTD) -> PMID25666693-Compound-112
TRPV1 (TTD); TRPV3 (inhibitor; ChEMBL) -> GRC-15300
TRPV1 (TdgClinicalTrial) -> TRPV1 ANTAGONIST
TRPV1 (activator; GuideToPharmacology) -> [3H]RESINIFERATOXIN
TRPV1 (activator; GuideToPharmacology) -> DIPHENYLBORONIC ANHYDRIDE
TRPV1 (activator; GuideToPharmacology) -> RHTX
TRPV1 (activator; GuideToPharmacology); CNR2 (agonist; GuideToPharmacology) -> PHENYLACETYLRINVANIL
TRPV1 (blocker, inhibitor; ChEMBL, GuideToPharmacology) -> AMG517
TRPV1 (blocker, inhibitor; ChEMBL, GuideToPharmacology, TTD) -> MAVATREP
TRPV1 (blocker; GuideToPharmacology) -> A778317
TRPV1 (blocker; GuideToPharmacology) -> 5'-IODORESINIFERATOXIN
TRPV1 (blocker; GuideToPharmacology) -> SB452533
TRPV1 (blocker; GuideToPharmacology) -> A-1165442
TRPV1 (blocker; GuideToPharmacology) -> JNJ17203212
TRPV1 (blocker; GuideToPharmacology) -> SB705498
TRPV1 (blocker; GuideToPharmacology) -> [3H]A778317
TRPV1 (blocker; GuideToPharmacology) -> 6-IODO-NORDIHYDROCAPSAICIN
TRPV1 (blocker; GuideToPharmacology) -> SB366791
TRPV1 (blocker; GuideToPharmacology) -> BCTC
TRPV1 (blocker; GuideToPharmacology) -> AMG 9810
TRPV1 (blocker; GuideToPharmacology); TRPA1 (activator; GuideToPharmacology) -> ALLICIN
TRPV1 (blocker; GuideToPharmacology, TTD) -> A425619
TRPV1 (inhibitor; ChEMBL) -> SB-705498
TRPV1 (inhibitor; ChEMBL) -> SAF312
TRPV1 (inhibitor; ChEMBL) -> SYL-1001
TRPV1 (inhibitor; ChEMBL) -> PHE377
TRPV1 (inhibitor; ChEMBL) -> JTS-653
TRPV1 (inhibitor; ChEMBL, GuideToPharmacology) -> AZD1386
TRPV1 (inhibitor; ChEMBL, TTD) -> ABT-102
TRPV1 (inhibitor; ChEMBL, TTD) -> MR-1817
TRPV1 (inhibitor; ChEMBL, TTD) -> XEN-D0501
TRPV1 (inhibitor; ChEMBL, TTD) -> DWP05195
TRPV1 (inhibitor; ChEMBL, TTD) -> PAC-14028
TRPV1 (inhibitor; ChEMBL, TTD); TOP2A (TTD) -> GRC-6211
TRPV1 (inhibitor; ChEMBL, TdgClinicalTrial) -> NGD-8243
TRPV1 (modulator; GuideToPharmacology) -> S-RHTX
